Organism: Homo sapiens
Source: miEAA, GO Annotations indirect mature

microRNAs (12):
- hsa-miR-1301-5p
- hsa-miR-155-5p
- hsa-miR-15a-5p
- hsa-miR-16-5p
- hsa-miR-224-3p
- hsa-miR-299-5p
- hsa-miR-302a-5p
- hsa-miR-4474-5p
- hsa-miR-522-3p
- hsa-miR-5700
- hsa-miR-6502-5p
- hsa-miR-6822-3p

microRNA set: CMP-N-acetylneuraminate transmembrane transport (GO:0015782)
